Gene set: G-protein beta/gamma-subunit complex binding (GO:0031683)
Species: Danio rerio
Database: FishEnrichr library GO Molecular Function 2018
Set type: genes annotated to a Gene Ontology molecular function

Genes (26):
- cetn2 (centrin 2)
- cetn4 (centrin 4)
- gna11a (G protein subunit alpha 11a)
- gna11b (G protein subunit alpha 11b)
- gna12a (G protein subunit alpha 12a)
- gna13a (G protein subunit alpha 13a)
- gna13b (G protein subunit alpha 13b)
- gna14 (G protein subunit alpha 14)
- gna14a (G protein subunit alpha 14a)
- gna15.3 (G protein subunit alpha 15, tandem duplicate 3)
- gnai1 (G protein subunit alpha i1)
- gnai2a (G protein subunit alpha i2a)
- gnai2b (G protein subunit alpha i2b)
- gnai3 (G protein subunit alpha i3)
- gnaia (guanine nucleotide binding protein (G protein), alpha inhibiting activity polypeptide a)
- gnal (G protein subunit alpha L)
- gnal2 (guanine nucleotide binding protein (G protein), alpha activating activity polypeptide, olfactory type 2)
- gnao1a (G protein subunit alpha o1a)
- gnao1b (G protein subunit alpha o1b)
- gnaq (G protein subunit alpha q)
- gnas (GNAS complex locus)
- gnat1 (G protein subunit alpha transducin 1)
- gnat2 (G protein subunit alpha transducin 2)
- gnav1 (guanine nucleotide binding protein (G protein) alpha v1)
- gnaz (G protein subunit alpha z)
- si:ch211-207c7
